Organism: Rattus norvegicus
Source: Gene Ontology annotations
Aspect: molecular function
Evidence codes: IEA electronic annotation; ISO sequence orthology; ISS sequence or structural similarity

Genes annotated directly (3):
- Rtn4r (reticulon 4 receptor): enables, ISS; ISO
- Psap (prosaposin): enables, ISO
- Epdr1 (ependymin related 1): enables, IEA; ISO

GO term: ganglioside GM1 binding
Binding to ganglioside GM1.
Identifier: GO:1905573
Parent terms: is a carboxylic acid binding; is a ganglioside binding
